Organism: Homo sapiens
Source: Harmonizome dataset GeneRIF Biological Term Annotations
Set type: biological term
Association: gene-biological term associations from literature-supported statements describing functions of genes
Measurement: association by literature curation

Genes (749):
ABL1, ACAN, ACKR2, ADA, ADAM17, ADCY7, ADIPOQ, ADIPOR1, ADORA1, ADORA2A, ADRA1D, AGAP2, AGER, AGO2, AIRE, AKT1, AKT2, ANGPT2, ANKFY1, ANKRD1, APEX1, APOB, APOBEC3G, APP, APPL1,
AR, ARAP3, ARF6, ARHGAP15, ARHGAP26, ARHGAP35, ARHGEF2, ARHGEF7, ARL2, ARL2BP, ARRB1, ARRB2, ASCL1, ATM, ATP6V0C, AXL, AZU1, B3GAT1, BAD, BAIAP2, BAK1, BANF1, BAX, BBC3, BCL11B,
BCL2A1, BCL2L1, BCL2L11, BCL2L12, BCL2L2, BDNF, BID, BIRC5, BMX, BNIP3, BNIP3L, BRAF, BRCC3, C3, C5, CADM1, CALCOCO2, CALR, CALY, CAMK1D, CAMP, CARD11, CASP3, CASP6, CASP7,
CASP8, CASP9, CAT, CBFA2T3, CBLB, CCL16, CCL2, CCL26, CCL5, CCNA2, CCR5, CCR6, CCR7, CCR8, CD160, CD1D, CD2, CD226, CD24, CD244, CD27, CD274, CD28, CD300C, CD4,
CD40, CD40LG, CD44, CD46, CD69, CD70, CD80, CD86, CD8A, CD96, CDC42, CDH1, CDK11A, CDK2, CDK5, CDK6, CDKN1A, CDKN1B, CDX2, CEACAM1, CEBPA, CERT1, CFLAR, CFTR, CGA,
CGB5, CHD1L, CHEK2, CHIA, CIDEA, CIDEC, CITED2, CLEC2B, CNKSR1, CNOT1, COPS5, CORO1A, CREB1, CREM, CRH, CRK, CRP, CRYAB, CSF1, CSF2, CSNK2A1, CSNK2B, CTLA4, CTNNAL1, CTNNB1,
CTSD, CTSL, CTSW, CTTN, CX3CL1, CXCL10, CXCL16, CXCL8, CXCR1, CXCR2, CXCR3, CXCR4, CXCR6, CYP2E1, CYP3A4, DAAM1, DCAF1, DCLRE1C, DCN, DDB1, DDX3X, DDX6, DEK, DENND5A, DGKZ,
DIABLO, DICER1, DNAJB11, DNM1, DNM1L, DNM2, DOCK1, DOK1, DPP4, DRD3, DTNA, DUSP1, E4F1, EFNB2, EGF, EGFR, EHD1, EIF2AK3, EIF4B, EIF4EBP1, EIF4G2, ELAVL1, ELF3, ELMOD1, ELMOD2,
ELMOD3, EMD, ENTPD1, EOMES, EPB41L3, ERBB2, ERBB4, ESR1, ETS1, ETV5, EXOC2, EXOC6, EXOC6B, EXOC8, EXPH5, EZR, F11R, F2, F2R, F2RL1, FADD, FANCD2, FANCM, FAS, FASLG,
FBXO22, FBXW7, FCAR, FCGR1A, FCGR2A, FCGR2B, FCGR3A, FCRL6, FDPS, FES, FILIP1L, FKBP8, FLT1, FMNL2, FOXA2, FOXO1, FOXO4, FOXP3, FUT7, FXN, FYN, FZD9, GABARAPL2, GABBR1, GABPA,
GABPB1, GATA1, GLI1, GLP2R, GNA12, GNA13, GNA15, GNAQ, GNB1, GNGT1, GNLY, GORASP2, GP6, GPC3, GPLD1, GPSM1, GRK6, GSK3B, GUCA1A, GZMA, GZMB, HAVCR1, HAVCR2, HBA1, HCK,
HDAC3, HDAC9, HES5, HIF1A, HIPK2, HLA-E, HLX, HMGN2, HMMR, HNRNPA1P10, HNRNPK, HOXA1, HPGD, HPS1, HPS4, HRAS, HRH4, HSD11B1, HSP90B1, HSPA1A, HSPB1, HTRA3, IAPP, ICA1, ICAM1,
ICOS, ICOSLG, ID1, ID2, IDO1, IDO2, IER3, IFI16, IFIT1, IFIT2, IFITM1, IFITM3, IFN1@, IFNA1, IFNB1, IFNG, IGF2BP3, IGF2R, IGFBP6, IGHE, IKBKB, IKBKE, IKBKG, IKZF1, IL10,
IL12A, IL12B, IL12RB1, IL13, IL15, IL17A, IL18, IL1B, IL1R1, IL2, IL20, IL21, IL22, IL23A, IL23R, IL25, IL27, IL2RA, IL31, IL34, IL4, IL6, IL6R, IL7, IL7R,
IL9, ILK, INHBA, IQGAP1, IQGAP2, ITGA1, ITGAE, ITGAM, ITGB1, ITGB2, ITGB4, JAK2, JAK3, JAKMIP1, JUN, KCNA2, KCNA3, KCNK3, KCNK5, KCNK9, KCNMA1, KDM1A, KIF16B, KIR2DL2, KIR3DL1,
KIR3DS1, KIT, KITLG, KLF2, KLF4, KLRA1P, KLRC1, KLRC2, KLRD1, KLRF1, KLRG1, KLRK1, KMT5A, KRAS, KRIT1, LAG3, LAIR1, LAMP1, LAT, LAX1, LCK, LEP, LGALS1, LGALS2, LGALS9,
LILRB1, LTB4R, LTF, LYN, MAML1, MAN1A1, MAP3K20, MAP4K2, MAP4K4, MAPK1, MAPK14, MAPK15, MAPK3, MAPK7, MAPK8, MAPK9, MAPKAPK2, MAPT, MAVS, MBL2, MCL1, MDM2, MEN1, MET, MGAT3,
MGAT5, MICA, MICALL1, MICB, MIR133A1, MIR133B, MIR135B, MIR155, MIR17, MIR17HG, MIR200B, MIR21, MIR375, MIR520C, MIRLET7B, MIRLET7G, MISP, MLPH, MMP1, MMP2, MPL, MSX2, MTA1, MTOR, MX1,
MX2, MYB, MYC, MYD88, MYH9, MYL1, NANOG, NANOS1, NBR1, NCK1, NCR1, NCR2, NCR3, NDRG1, NEDD8, NEO1, NEWENTRY, NF1, NFATC1, NFKB1, NFKB2, NOD1, NOTCH1, NOTCH2, NOX4,
NR4A3, NRP2, NTN1, OCRL, PA2G4, PACS2, PAEP, PAF1, PAK1, PAK3, PARD6A, PARK7, PARP1, PARP14, PAX8, PBK, PCBP1, PDCD1, PDCD1LG2, PDE4B, PDPN, PEA15, PEBP1, PERP, PFN1,
PHB1, PHETA1, PHETA2, PHGDH, PHLDA1, PI3, PI4K2B, PIK3C3, PIK3CA, PIM1, PITPNM1, PITX2, PIWIL2, PKN1, PKP2, PLA2G7, PLAT, PLCB3, PLCG1, PLCG2, PLG, PLIN3, PLSCR3, PLXNB1, PLXND1,
PML, POMC, POU5F1, PPARG, PPIA, PPP1R12A, PPP2R1A, PRAG1, PRF1, PRKAA1, PRKAB1, PRKCA, PRKCD, PRKCI, PRKCQ, PRMT5, PROCR, PSENEN, PTEN, PTGIR, PTH1R, PTHLH, PTK2, PTK2B, PTPN1,
PTPN2, PTPN4, PTPN6, PTPRC, PTRH2, PTX3, PVR, PXN, RAB11A, RAB11FIP1, RAB14, RAB15, RAB1A, RAB27A, RAB2A, RAB33B, RAB34, RAB35, RAB4A, RAB5A, RAB6A, RAB7A, RAB8A, RAB9A, RABEP1,
RABGEF1, RAC1, RADIL, RALB, RALBP1, RAN, RANBP1, RAP1A, RAP1B, RAP2A, RAPGEF3, RASA1, RASIP1, RASSF1, RASSF2, RASSF5, RASSF6, RB1, RBSN, REL, RELB, RET, RGP1, RHEB, RHO,
RHOA, RHOC, RHOD, RHOG, RHOJ, RICTOR, RIF1, RIGI, RILP, RND1, RND3, RNF2, ROCK1, ROR1, RPH3AL, RPS12, RPS6KA1, RPS6KA3, RPS6KB1, RPTOR, RSAD2, RUBCN, RYK, S100A4, S100A8,
SATB1, SAV1, SCNN1G, SCO2, SCYL1, SEC14L1, SELL, SELP, SELPLG, SEMA3B, SEMA3E, SH3BP1, SHH, SIGMAR1, SIRT1, SIRT6, SKP1, SLAMF7, SLC25A27, SLC4A1, SMAD1, SMAD3, SOCS2, SOCS3, SPARC,
SPHK1, SPP1, SQSTM1, SRC, STAT1, STAT3, STAT5B, STAT6, STK3, STMN2, STX11, STXBP1, SUGT1, SUMO1, SYBU, SYK, SYTL4, SYTL5, TAB2, TAB3, TBC1D4, TBK1, TBX21, TCF7L2, TDRD3,
TEK, TERF2, TERF2IP, TERT, TFAP2E, TFF3, TFRC, TGFB1, TIGIT, TLR2, TLR5, TMC8, TNF, TNFRSF10B, TNFRSF18, TNFRSF1B, TNFRSF4, TNFRSF8, TNFRSF9, TNFSF10, TNFSF14, TNFSF4, TNFSF9, TNIK, TNRC6A,
TNRC6C, TP53, TP53BP1, TP63, TP73, TPTE2, TRADD, TRAF2, TRB, TRD, TRG, TRIM22, TRIM28, TRIM33, TRPM2, TSLP, TWIST1, TXN, TXNL1, UBASH3B, UGT2B7, UNC13B, UNC13D, UNC5B, URGCP,
USP22, USP6, VANGL1, VAV1, VCP, VEGFA, VEGFD, VWCE, VWF, WNT2B, WNT3A, WNT7A, WNT9B, WT1, WWTR1, XBP1, XIAP, XPO1, YAP1, ZBTB16, ZC3HAV1, ZNF260, ZNF268, ZNF750

Gene list: effector
